ribonuclease p complex
Homo sapiens, Harmonizome dataset COMPARTMENTS Curated Protein Localization Evidence Scores

A ribonucleoprotein complex that catalyzes cleavage of the leader sequence of precursor tRNAs (pre-tRNAs), generating the mature 5' end of tRNAs. (Gene Ontology, GO_0030677)

Set type: cellular component
Association: protein-cellular component associations by integrating evidence from manual literature curation
Measurement: association by literature curation

Genes (7):
- POP1 (POP1 ribonuclease P/MRP subunit)
- RPP40 (ribonuclease P/MRP subunit p40)
- RPP38 (ribonuclease P/MRP subunit p38)
- RPP30 (ribonuclease P/MRP subunit p30)
- POP7 (POP7 ribonuclease P/MRP subunit)
- POP4 (POP4 ribonuclease P/MRP subunit)
- POP5 (POP5 ribonuclease P/MRP subunit)
